lysosomal storage disease
Rattus norvegicus, Rat Genome Database disease ontology annotations

An inherited metabolic disorder that involve an abnormal accumulation of substances inside the lysosome resulting from defects in lysosomal function.

Identifier: DOID:3211
Synonyms: disorder of lysosomal enzyme; inborn lysosomal enzyme disorder; lysosomal enzyme disorder; lysosomal enzyme disorders; lysosomal storage diseases; lysosomal storage metabolism disorder
Parent terms: is a inherited metabolic disorder
Child terms with annotated genes: Danon disease (2); aspartylglucosaminuria (1); pycnodysostosis (2); galactosialidosis (1); Schindler disease (1); cystinosis (2); mucopolysaccharidosis (27); beta-mannosidosis (2); Mannosidase Deficiency Diseases (3); HYPOPIGMENTATION, ORGANOMEGALY, AND DELAYED MYELINATION AND DEVELOPMENT (1); Vacuolar Myopathy (4); Lysosomal Storage Diseases, Nervous System (69); lipid storage disease (601)
Further genes annotated only to more specific terms: 638
Evidence codes: IMP mutant phenotype; ISO sequence orthology; ISS sequence or structural similarity

Genes annotated directly (9):
- Aga (aspartylglucosaminidase): susceptibility, ISO PMID:1703489
- Arsa (arylsulfatase A): ISO from ClinVar PMID:16678723
- Ctsa (cathepsin A): ISO PMID:8514852
- Gla (galactosidase, alpha): IMP PMID:29563343
- Gla<em2Mcwi>: IMP PMID:29563343
- Glb1 (galactosidase, beta 1): ISO from ClinVar PMID:15714521
- Neu1 (neuraminidase 1): ISO from ClinVar PMID:10767332
- Slc17a5 (solute carrier family 17 member 5): ISS from MouseDO
- Smpd1 (sphingomyelin phosphodiesterase 1): ISO from ClinVar PMID:15877209
